olfactory cortex (part 2 of 3)
Mus musculus, Alliance of Genome Resources curated wild-type expression

Identifier: EMAPA:17779
Parent terms: part of olfactory lobe
Child terms with annotated genes: olfactory cortex mantle layer (178); olfactory cortex marginal layer (222); olfactory cortex ventricular layer (378); piriform cortex (922); olfactory cortex subventricular zone (2); anterior olfactory nucleus (76); endopiriform nucleus (26); olfactory tract (32); olfactory tubercle (75)
Aspect: anatomical structure
Further genes annotated only to more specific terms: 756

Genes expressed here, continued:
- Fh1: (TS22, RNA in situ) PMID:14681479
- Fhl1: (TS22, RNA in situ) PMID:14681479
- Fkbp3: (TS22, RNA in situ) PMID:14681479
- Flot1: (TS22, RNA in situ) PMID:14681479
- Flt3: (TS28, RNA in situ) PMID:7917833
- Foxb1: (TS22, RNA in situ) PMID:9878737; (TS22, RNA in situ) PMID:14681479
- Foxb2: (TS22, RNA in situ) PMID:14681479
- Foxd3: (TS22, RNA in situ) PMID:14681479
- Foxe3 (forkhead box E3): (TS22, RNA in situ) PMID:14681479
- Foxj2: (TS22, RNA in situ) PMID:14681479
- Foxm1: (TS22, RNA in situ) PMID:14681479
- Frat2: (TS22, RNA in situ) PMID:14681479
- Fstl1: (TS24, RNA in situ) PMID:19595790
- Fth1: (TS22, RNA in situ) PMID:14681479
- Fyn: (TS22, RNA in situ) PMID:14681479; (TS23, immunohistochemistry)
- Fzd1: (TS22, RNA in situ) PMID:14681479
- Fzd2: (TS22, RNA in situ) PMID:14681479
- Fzd3: (TS22, RNA in situ) PMID:14681479
- Fzd4: (TS22, RNA in situ) PMID:14681479
- Fzd6: (TS22, RNA in situ) PMID:14681479
- Fzd7: (TS22, RNA in situ) PMID:14681479
- Fzd8: (TS22, RNA in situ) PMID:14681479
- G3bp1: (TS22, RNA in situ) PMID:14681479
- Gabpa: (TS22, RNA in situ) PMID:14681479
- Gabra5: (TS23, RNA in situ) PMID:21862448
- Gabrb1: (TS22, RNA in situ) PMID:14681479
- Gabrb2: (TS22, RNA in situ) PMID:14681479
- Gad1: (TS22, RNA in situ) PMID:14681479
- Gad2: (TS22, RNA in situ) PMID:14681479
- Gadd45g: (TS22, RNA in situ) PMID:14681479
- Galk2: (TS22, RNA in situ) PMID:14681479
- Galnt1: (TS22, RNA in situ) PMID:14681479
- Galnt17: (TS22, RNA in situ) PMID:14681479
- Galnt9: (TS22, RNA in situ) PMID:14681479
- Galntl6: (TS22, RNA in situ) PMID:14681479
- Gapdh: (TS22, RNA in situ) PMID:14681479
- Gars1: (TS22, RNA in situ) PMID:14681479
- Gart: (TS22, RNA in situ) PMID:14681479
- Gas1: (TS22, RNA in situ) PMID:14681479; (TS27, RNA in situ) PMID:11231094
- Gas5: (TS22, RNA in situ) PMID:14681479
- Gata2: (TS22, RNA in situ) PMID:14681479
- Gba1 (glucosylceramidase beta 1): (TS22, RNA in situ) PMID:14681479
- Gbe1: (TS22, RNA in situ) PMID:14681479
- Gbgt1: (TS22, RNA in situ) PMID:14681479
- Gbp2: (TS22, RNA in situ) PMID:14681479
- Gbx2: (TS22, RNA in situ) PMID:14681479
- Gcat (glycine C-acetyltransferase (2-amino-3-ketobutyrate-coenzyme A ligase)): (TS22, RNA in situ) PMID:14681479
- Gch1: (TS22, RNA in situ) PMID:14681479
- Gcnt1: (TS22, RNA in situ) PMID:14681479
- Gcsh: (TS22, RNA in situ) PMID:14681479
- Gdi2: (TS22, RNA in situ) PMID:14681479
- Gfpt1: (TS22, RNA in situ) PMID:14681479
- Ggt7: (TS22, RNA in situ) PMID:14681479
- Ghitm: (TS22, RNA in situ) PMID:14681479
- Gins1 (GINS complex subunit 1): (TS22, RNA in situ) PMID:14681479
- Gja1: (TS22, RNA in situ) PMID:14681479
- Gldc: (TS22, RNA in situ) PMID:14681479
- Gli3: (TS22, RNA in situ) PMID:14681479
- Glrb: (TS22, RNA in situ) PMID:14681479
- Glrx2: (TS22, RNA in situ) PMID:14681479
- Gls: (TS22, RNA in situ) PMID:14681479
- Glud1: (TS22, RNA in situ) PMID:14681479
- Glul: (TS22, RNA in situ) PMID:14681479
- Gm20186: (TS22, RNA in situ) PMID:14681479
- Gmppb (GDP-mannose pyrophosphorylase B): (TS22, RNA in situ) PMID:14681479
- Gmpr2 (guanosine monophosphate reductase 2): (TS22, RNA in situ) PMID:14681479
- Gmps: (TS22, RNA in situ) PMID:14681479
- Gnai2: (TS22, RNA in situ) PMID:14681479
- Gnao1 (guanine nucleotide binding protein, alpha O): (TS22, RNA in situ) PMID:14681479
- Gnpat: (TS22, RNA in situ) PMID:14681479
- Golga4: (TS22, RNA in situ) PMID:14681479
- Got1: (TS22, RNA in situ) PMID:14681479
- Got2 (glutamatic-oxaloacetic transaminase 2, mitochondrial): (TS22, RNA in situ) PMID:14681479
- Gpam: (TS22, RNA in situ) PMID:14681479
- Gpd2: (TS22, RNA in situ) PMID:14681479
- Gpi1: (TS22, RNA in situ) PMID:14681479
- Gpr101: (TS22, RNA in situ) PMID:14681479
- Gpr88: (TS22, RNA in situ) PMID:14681479
- Gpt (glutamic pyruvic transaminase, soluble): (TS22, RNA in situ) PMID:14681479
- Gpt2: (TS22, RNA in situ) PMID:14681479
- Gpx1: (TS22, RNA in situ) PMID:14681479
- Gpx6: (TS22, RNA in situ) PMID:14681479
- Gpx8: (TS22, RNA in situ) PMID:14681479
- Gria1: (TS22, RNA in situ) PMID:14681479
- Grik1: (TS22, RNA in situ) PMID:14681479
- Grin1 (glutamate receptor, ionotropic, NMDA1 (zeta 1)): (TS22, RNA in situ) PMID:14681479
- Grm1: (TS22, RNA in situ) PMID:14681479
- Grm3: (TS22, RNA in situ) PMID:14681479
- Grp: (TS22, RNA in situ) PMID:14681479
- Gsn: (TS22, RNA in situ) PMID:14681479
- Gss: (TS22, RNA in situ) PMID:14681479
- Gsta4: (TS22, RNA in situ) PMID:14681479
- Gstm2: (TS22, RNA in situ) PMID:14681479
- Gstm5: (TS22, RNA in situ) PMID:14681479
- Gstp1: (TS22, RNA in situ) PMID:14681479
- Gstp2: (TS22, RNA in situ) PMID:14681479
- Gsx1: (TS22, RNA in situ) PMID:14681479
- Gtf2e1 (general transcription factor II E, polypeptide 1 (alpha subunit)): (TS22, RNA in situ) PMID:14681479
- Gtf3c2 (general transcription factor IIIC, polypeptide 2, beta): (TS22, RNA in situ) PMID:14681479
- Gucy1a1: (TS22, RNA in situ) PMID:14681479
- Gucy1b1: (TS22, RNA in situ) PMID:14681479
- Guk1: (TS22, RNA in situ) PMID:14681479
- Gusb: (TS22, RNA in situ) PMID:14681479
- Gys1: (TS22, RNA in situ) PMID:14681479
- H2bc4 (H2B clustered histone 4): (TS22, RNA in situ) PMID:14681479
- Hadha: (TS22, RNA in situ) PMID:14681479
- Hagh: (TS22, RNA in situ) PMID:14681479
- Haghl: (TS22, RNA in situ) PMID:14681479
- Hap1: (TS22, RNA in situ) PMID:14681479
- Hars1: (TS22, RNA in situ) PMID:14681479
- Has2: (TS22, RNA in situ) PMID:14681479
- Haus6: (TS22, RNA in situ) PMID:14681479
- Hecw1: (TS22, RNA in situ) PMID:14681479
- Hes3: (TS22, RNA in situ) PMID:14681479
- Hes6: (TS22, RNA in situ) PMID:14681479
- Hexb: (TS22, RNA in situ) PMID:14681479
- Hgd: (TS22, RNA in situ) PMID:14681479
- Hip1r: (TS21, RNA in situ) PMID:24712472
- Hipk2: (TS22, RNA in situ) PMID:14681479
- Hk1: (TS22, RNA in situ) PMID:14681479
- Hk2: (TS22, RNA in situ) PMID:14681479
- Hlf: (TS22, RNA in situ) PMID:14681479
- Hmgcll1: (TS22, RNA in situ) PMID:14681479
- Hmgcs1: (TS22, RNA in situ) PMID:14681479
- Hmgn1: (TS22, RNA in situ) PMID:14681479
- Hmox2: (TS22, RNA in situ) PMID:14681479
- Hnrnpdl: (TS22, RNA in situ) PMID:14681479
- Homer1: (TS22, RNA in situ) PMID:14681479
- Hoxa2: (TS22, RNA in situ) PMID:14681479
- Hoxc8 (homeobox C8): (TS22, RNA in situ) PMID:14681479
- Hoxd10: (TS22, RNA in situ) PMID:14681479
- Hpgds: (TS22, RNA in situ) PMID:14681479
- Hprt1: (TS22, RNA in situ) PMID:14681479
- Hs3st1: (TS22, RNA in situ) PMID:14681479
- Hs3st2: (TS22, RNA in situ) PMID:14681479
- Hs3st3a1: (TS22, RNA in situ) PMID:14681479
- Hs3st3b1: (TS22, RNA in situ) PMID:14681479
- Hs3st4: (TS22, RNA in situ) PMID:14681479
- Hs6st1: (TS22, RNA in situ) PMID:14681479
- Hsd17b10: (TS22, RNA in situ) PMID:14681479
- Hsd17b4: (TS22, RNA in situ) PMID:14681479
- Hsd3b1: (TS22, RNA in situ) PMID:14681479
- Hsd3b4: (TS22, RNA in situ) PMID:14681479
- Hsd3b8: (TS22, RNA in situ) PMID:14681479
- Hsd3b9: (TS22, RNA in situ) PMID:14681479
- Hspb7: (TS22, RNA in situ) PMID:14681479
- Hspb8: (TS22, RNA in situ) PMID:14681479
- Htr1a: (TS24, RNA in situ) PMID:16824687
- Iars1: (TS22, RNA in situ) PMID:14681479
- Iars2: (TS22, RNA in situ) PMID:14681479
- Ide: (TS22, RNA in situ) PMID:14681479
- Idh1: (TS22, RNA in situ) PMID:14681479
- Idh2: (TS22, RNA in situ) PMID:14681479
- Idh3a: (TS22, RNA in situ) PMID:14681479
- Idh3b: (TS22, RNA in situ) PMID:14681479
- Idh3g: (TS22, RNA in situ) PMID:14681479
- Idi1: (TS22, RNA in situ) PMID:14681479
- Ifit1: (TS22, RNA in situ) PMID:14681479
- Ifnar1: (TS22, RNA in situ) PMID:14681479
- Ifngr2: (TS22, RNA in situ) PMID:14681479
- Igf1: (TS22, RNA in situ) PMID:14681479
- Igf2: (TS22, RNA in situ) PMID:14681479
- Igfbpl1: (TS22, RNA in situ) PMID:14681479
- Il10rb: (TS22, RNA in situ) PMID:14681479
- Impa1: (TS22, RNA in situ) PMID:14681479
- Impdh2: (TS22, RNA in situ) PMID:14681479
- Inmt: (TS22, RNA in situ) PMID:14681479
- Inpp5d (inositol polyphosphate-5-phosphatase D): (TS22, RNA in situ) PMID:14681479
- Inppl1 (inositol polyphosphate phosphatase-like 1): (TS22, RNA in situ) PMID:14681479
- Ip6k1: (TS22, RNA in situ) PMID:14681479
- Ip6k2: (TS22, RNA in situ) PMID:14681479
- Ireb2: (TS22, RNA in situ) PMID:14681479
- Islr2: (TS22, RNA in situ) PMID:14681479
- Itga3: (TS22, RNA in situ) PMID:14681479
- Itga4 (integrin alpha 4): (TS22, RNA in situ) PMID:14681479
- Itpa (inosine triphosphatase (nucleoside triphosphate pyrophosphatase)): (TS22, RNA in situ) PMID:14681479
- Itsn1: (TS22, RNA in situ) PMID:14681479
- Ivd: (TS22, RNA in situ) PMID:14681479
- Jam2: (TS22, RNA in situ) PMID:14681479
- Jarid2: (TS22, RNA in situ) PMID:14681479
- Jun: (TS22, RNA in situ) PMID:14681479
- Kars1: (TS22, RNA in situ) PMID:14681479
- Kbtbd4: (TS23, RNA in situ) PMID:21267068
- Kcnj15: (TS22, RNA in situ) PMID:14681479
- Kcnj6: (TS22, RNA in situ) PMID:14681479
- Kcnn4: (TS22, RNA in situ) PMID:14681479
- Kdm1b: (TS22, RNA in situ) PMID:14681479
- Kif11: (TS22, RNA in situ) PMID:14681479
- Kif15: (TS22, RNA in situ) PMID:14681479
- Kif4: (TS22, RNA in situ) PMID:14681479
- Kif5a: (TS22, RNA in situ) PMID:14681479
- Kif5b: (TS22, RNA in situ) PMID:14681479
- Kifc1 (kinesin family member C1): (TS22, RNA in situ) PMID:14681479
- Kifc2: (TS22, RNA in situ) PMID:14681479
- Kifc5b: (TS22, RNA in situ) PMID:14681479
- Kit: (TS23, RNA in situ) PMID:1714375; (TS22, RNA in situ) PMID:14681479
- Kitl: (TS22, RNA in situ) PMID:14681479; (TS23, RNA in situ) PMID:1714375; 1 more
- Klf13: (TS22, RNA in situ) PMID:14681479
- Kmt2e (lysine (K)-specific methyltransferase 2E): (TS22, RNA in situ) PMID:14681479
- Kpna2: (TS22, RNA in situ) PMID:14681479
- Kpna4: (TS22, RNA in situ) PMID:14681479
- Kremen1: (TS22, RNA in situ) PMID:14681479
- Kyat1: (TS22, RNA in situ) PMID:14681479
- L1cam: (TS22, RNA in situ) PMID:14681479; (TS22, immunohistochemistry) PMID:15892098
- L3mbtl1: (TS22, RNA in situ) PMID:14681479
- Lalba: (TS22, RNA in situ) PMID:14681479
- Lamc1: (TS22, RNA in situ) PMID:14681479
- Lancl1: (TS22, RNA in situ) PMID:14681479
- Lap3: (TS22, RNA in situ) PMID:14681479
- Lars1: (TS22, RNA in situ) PMID:14681479
- Ldha (lactate dehydrogenase A): (TS22, RNA in situ) PMID:14681479
- Ldhb: (TS22, RNA in situ) PMID:14681479
- Lhx1 (LIM homeobox protein 1): (TS22, RNA in situ) PMID:14681479
- Lhx2: (TS22, RNA in situ) PMID:14681479
- Lhx3 (LIM homeobox protein 3): (TS22, RNA in situ) PMID:14681479
- Lhx4: (TS22, RNA in situ) PMID:14681479
- Lhx5: (TS22, RNA in situ) PMID:14681479
- Lhx6 (LIM homeobox protein 6): (TS22, RNA in situ) PMID:14681479
- Lhx9: (TS22, RNA in situ) PMID:14681479
- Lig1 (ligase I, DNA, ATP-dependent): (TS22, RNA in situ) PMID:14681479
- Lipg: (TS22, RNA in situ) PMID:14681479
- Lix1 (limb and CNS expressed 1): (TS22, RNA in situ) PMID:14681479
- Llgl1: (TS22, RNA in situ) PMID:14681479
- Lmo1: (TS22, RNA in situ) PMID:14681479
- Lmo2: (TS22, RNA in situ) PMID:14681479
- Lpcat4 (lysophosphatidylcholine acyltransferase 4): (TS22, RNA in situ) PMID:14681479
- Lpl: (TS22, RNA in situ) PMID:14681479
- Lrig1: (TS22, RNA in situ) PMID:14681479
- Lrp5: (TS22, RNA in situ) PMID:14681479
- Lrp6: (TS22, RNA in situ) PMID:14681479
- Lrrc3: (TS22, RNA in situ) PMID:14681479
- Lsamp: (TS22, RNA in situ) PMID:14681479
- Lss (lanosterol synthase): (TS22, RNA in situ) PMID:14681479
- Lta4h: (TS22, RNA in situ) PMID:14681479
- Lypd1 (Ly6/Plaur domain containing 1): (TS23, RNA in situ) PMID:21267068
- Lypla2: (TS22, RNA in situ) PMID:14681479
- Lztr1: (TS22, RNA in situ) PMID:14681479
- Macroh2a1: (TS22, RNA in situ) PMID:14681479
- Mafb: (TS22, RNA in situ) PMID:14681479
- Mafg: (TS22, RNA in situ) PMID:14681479
- Mageh1: (TS22, RNA in situ) PMID:14681479
- Man1a2: (TS22, RNA in situ) PMID:14681479
- Man2b1: (TS22, RNA in situ) PMID:14681479
- Mansc1: (TS22, RNA in situ) PMID:14681479
- Maoa: (TS22, RNA in situ) PMID:14681479
- Map2k1: (TS22, RNA in situ) PMID:14681479
- Map2k2: (TS22, RNA in situ) PMID:14681479
- Map2k3 (mitogen-activated protein kinase kinase 3): (TS22, RNA in situ) PMID:14681479
- Map2k4: (TS22, RNA in situ) PMID:14681479
- Map2k6: (TS22, RNA in situ) PMID:14681479
- Map3k12: (TS22, RNA in situ) PMID:14681479
- Map3k14: (TS22, RNA in situ) PMID:14681479
- Map3k2: (TS22, RNA in situ) PMID:14681479
- Map3k5: (TS22, RNA in situ) PMID:14681479
- Map4k3: (TS22, RNA in situ) PMID:14681479
- Mapk1 (mitogen-activated protein kinase 1): (TS22, RNA in situ) PMID:14681479
- Mapk3: (TS22, RNA in situ) PMID:14681479
- Mapk6: (TS22, RNA in situ) PMID:14681479
- Mapk8ip2: (TS22, RNA in situ) PMID:14681479
- Mapkbp1: (TS22, RNA in situ) PMID:14681479
- Marcksl1: (TS22, RNA in situ) PMID:14681479
- Mars1: (TS22, RNA in situ) PMID:14681479
- Mau2 (MAU2 sister chromatid cohesion factor): (TS22, RNA in situ) PMID:14681479
- Mboat2: (TS22, RNA in situ) PMID:14681479
- Mboat7: (TS22, RNA in situ) PMID:14681479
- Mccc1 (methylcrotonoyl-Coenzyme A carboxylase 1 (alpha)): (TS22, RNA in situ) PMID:14681479
- Mcm5: (TS22, RNA in situ) PMID:14681479
- Mcm7: (TS22, RNA in situ) PMID:14681479
- Mdh1 (malate dehydrogenase 1, NAD (soluble)): (TS22, RNA in situ) PMID:14681479
- Mdh2: (TS22, RNA in situ) PMID:14681479
- Mdk: (TS22, RNA in situ) PMID:14681479
- Me1: (TS22, RNA in situ) PMID:14681479
- Me2: (TS22, RNA in situ) PMID:14681479
- Me3: (TS22, RNA in situ) PMID:14681479
- Mecp2 (methyl CpG binding protein 2): (TS22, RNA in situ) PMID:14681479
- Med1: (TS28, RNA in situ) PMID:12270043
- Med14: (TS22, RNA in situ) PMID:14681479
- Mef2c: (TS23, RNA in situ) PMID:9188042; (TS22, RNA in situ) PMID:14681479; 1 more
- Meis2: (TS22, RNA in situ) PMID:14681479
- Melk: (TS22, RNA in situ) PMID:14681479
- Memo1: (TS22, RNA in situ) PMID:14681479
- Mgat5: (TS22, RNA in situ) PMID:14681479
- Mgst1: (TS22, RNA in situ) PMID:14681479
- Mgst3 (microsomal glutathione S-transferase 3): (TS22, RNA in situ) PMID:14681479
- Mid2: (TS22, RNA in situ) PMID:14681479
- Mif: (TS22, RNA in situ) PMID:14681479
- Mirlet7d: (TS21, RNA in situ) PMID:31653921; (TS24, RNA in situ) PMID:31653921
- Mis18a: (TS22, RNA in situ) PMID:14681479
- Mki67 (antigen identified by monoclonal antibody Ki 67): (TS22, RNA in situ) PMID:14681479
- Mknk1: (TS22, RNA in situ) PMID:14681479
- Mlycd: (TS22, RNA in situ) PMID:14681479
- Mmp15: (TS22, RNA in situ) PMID:14681479
- Msmo1: (TS22, RNA in situ) PMID:14681479
- Msto1: (TS22, RNA in situ) PMID:14681479
- Mtap: (TS22, RNA in situ) PMID:14681479
- Mtcl3: (TS22, RNA in situ) PMID:14681479
- Mtf2: (TS22, RNA in situ) PMID:14681479
- Mthfd1: (TS22, RNA in situ) PMID:14681479
- Mthfd1l: (TS22, RNA in situ) PMID:14681479
- Mthfd2: (TS22, RNA in situ) PMID:14681479
- Mthfs: (TS22, RNA in situ) PMID:14681479
- Mthfsl: (TS22, RNA in situ) PMID:14681479
- Mtmr1: (TS22, RNA in situ) PMID:14681479
- Mtmr6: (TS22, RNA in situ) PMID:14681479
- Mtmr7: (TS22, RNA in situ) PMID:14681479
- Mtpn: (TS22, RNA in situ) PMID:14681479
- Mupc: (TS22, RNA in situ) PMID:14681479
- Mvk: (TS22, RNA in situ) PMID:14681479
- Mxd1: (TS22, RNA in situ) PMID:14681479
- Myb: (TS22, RNA in situ) PMID:14681479
- Mylip (myosin regulatory light chain interacting protein): (TS22, RNA in situ) PMID:14681479
- Nagk: (TS22, RNA in situ) PMID:14681479
- Nampt: (TS22, RNA in situ) PMID:14681479
- Nars1: (TS22, RNA in situ) PMID:14681479
- Ncam1: (TS24, immunohistochemistry) PMID:1723996; (TS22, immunohistochemistry) PMID:1723996
- Ncam2: (TS22, RNA in situ) PMID:14681479
- Ncf1: (TS22, RNA in situ) PMID:14681479
- Ncoa6: (TS22, RNA in situ) PMID:14681479
- Ndel1: (TS22, RNA in situ) PMID:14681479
- Ndn: (TS22, RNA in situ) PMID:14681479
- Ndrg2 (N-myc downstream regulated gene 2): (TS22, RNA in situ) PMID:14681479
- Ndst1: (TS22, RNA in situ) PMID:14681479
- Ndst4: (TS22, RNA in situ) PMID:14681479
- Ndufa1: (TS22, RNA in situ) PMID:14681479
- Ndufa10: (TS22, RNA in situ) PMID:14681479
- Ndufa12 (NADH:ubiquinone oxidoreductase subunit A12): (TS22, RNA in situ) PMID:14681479
- Ndufa13: (TS22, RNA in situ) PMID:14681479
- Ndufa5: (TS22, RNA in situ) PMID:14681479
- Ndufa9: (TS22, RNA in situ) PMID:14681479
- Ndufb10: (TS22, RNA in situ) PMID:14681479
- Ndufb8: (TS22, RNA in situ) PMID:14681479
- Ndufc2: (TS22, RNA in situ) PMID:14681479
- Ndufs1 (NADH:ubiquinone oxidoreductase core subunit S1): (TS22, RNA in situ) PMID:14681479
- Ndufs2 (NADH:ubiquinone oxidoreductase core subunit S2): (TS22, RNA in situ) PMID:14681479
- Ndufs3: (TS22, RNA in situ) PMID:14681479
- Ndufs4: (TS22, RNA in situ) PMID:14681479
- Ndufs5: (TS22, RNA in situ) PMID:14681479
- Ndufv3: (TS22, RNA in situ) PMID:14681479
- Negr1: (TS22, RNA in situ) PMID:14681479
- Nek6: (TS22, RNA in situ) PMID:14681479
- Nek7: (TS22, RNA in situ) PMID:14681479
- Neo1: (TS22, RNA in situ) PMID:14681479
- Neurod1: (TS22, RNA in situ) PMID:14681479
- Neurod4: (TS22, RNA in situ) PMID:14681479
- Neurod6: (TS22, RNA in situ) PMID:14681479
- Neurog1: (TS22, RNA in situ) PMID:14681479
- Neurog2: (TS22, RNA in situ) PMID:14681479
- Neurog3 (neurogenin 3): (TS22, RNA in situ) PMID:14681479
- Nf2: (TS22, RNA in situ) PMID:14681479
- Nfe2l2: (TS22, RNA in situ) PMID:14681479
- Nfia: (TS22, RNA in situ) PMID:14681479
- Nfib: (TS22, RNA in situ) PMID:14681479
- Nfix: (TS22, RNA in situ) PMID:14681479
- Nfkb1: (TS22, RNA in situ) PMID:14681479
- Nfs1 (nitrogen fixation gene 1 (S. cerevisiae)): (TS22, RNA in situ) PMID:14681479
- Ngfr: (TS22, RNA in situ) PMID:14681479
- Nkain4: (TS22, RNA in situ) PMID:14681479
- Nkx2-4: (TS22, RNA in situ) PMID:14681479
- Nme1: (TS22, RNA in situ) PMID:14681479
- Nme2: (TS22, RNA in situ) PMID:14681479
- Nme7: (TS22, RNA in situ) PMID:14681479
- Nmnat2: (TS22, RNA in situ) PMID:14681479
- Nos1: (TS26, immunohistochemistry) PMID:22262671; (TS22, RNA in situ) PMID:14681479
- Nos3: (TS22, RNA in situ) PMID:14681479
- Notch3: (TS22, RNA in situ) PMID:14681479
- Npepps (aminopeptidase puromycin sensitive): (TS22, RNA in situ) PMID:14681479
- Npr2: (TS22, RNA in situ) PMID:14681479
- Nr1d2: (TS22, RNA in situ) PMID:14681479
- Nr2e1: (TS22, RNA in situ) PMID:14681479
- Nr2f2 (nuclear receptor subfamily 2, group F, member 2): (TS22, RNA in situ) PMID:14681479
- Nr2f6: (TS22, RNA in situ) PMID:14681479
- Nr4a2: (TS22, RNA in situ) PMID:14681479
- Nrcam: (TS22, RNA in situ) PMID:14681479
- Nrgn: (TS21, RNA in situ) PMID:20693275
- Nrip1 (nuclear receptor interacting protein 1): (TS22, RNA in situ) PMID:14681479
- Nrp1: (TS24, immunohistochemistry) PMID:8748368; (TS25, immunohistochemistry) PMID:12036513
- Nsd2: (TS22, RNA in situ) PMID:14681479
- Nsdhl: (TS22, RNA in situ) PMID:14681479
- Nsf: (TS22, RNA in situ) PMID:14681479
- Nt5c2: (TS22, RNA in situ) PMID:14681479
- Nt5c3 (5'-nucleotidase, cytosolic III): (TS22, RNA in situ) PMID:14681479
- Ntan1 (N-terminal Asn amidase): (TS22, RNA in situ) PMID:14681479
- Ntf3 (neurotrophin 3): (TS22, RNA in situ) PMID:14681479
- Ntm: (TS22, RNA in situ) PMID:14681479
- Ntrk3 (neurotrophic tyrosine kinase, receptor, type 3): (TS22, RNA in situ) PMID:14681479
- Nudc (nudC nuclear distribution protein): (TS22, RNA in situ) PMID:14681479
- Nudt2: (TS22, RNA in situ) PMID:14681479
- Nudt21: (TS22, RNA in situ) PMID:14681479
- Nudt5: (TS22, RNA in situ) PMID:14681479
- Nuf2: (TS22, RNA in situ) PMID:14681479
- Oat: (TS22, RNA in situ) PMID:14681479
- Ocln: (TS22, RNA in situ) PMID:14681479
- Odc1: (TS22, RNA in situ) PMID:14681479
- Ogdh: (TS22, RNA in situ) PMID:14681479
- Ogt: (TS22, RNA in situ) PMID:14681479
- Onecut3: (TS22, RNA in situ) PMID:14681479
- Oprd1: (TS25, RNA in situ) PMID:9502813; (TS26, RNA in situ) PMID:9502813
- Oprk1: (TS26, RNA in situ) PMID:9502813; (TS25, RNA in situ) PMID:9502813
- Optn: (TS22, RNA in situ) PMID:14681479
- Os9: (TS22, RNA in situ) PMID:14681479
- Otx1: (TS22, RNA in situ) PMID:14681479
- Otx2: (TS22, RNA in situ) PMID:14681479
- P3h4 (prolyl 3-hydroxylase family member 4 (non-enzymatic)): (TS22, RNA in situ) PMID:14681479
- P4ha3 (procollagen-proline, 2-oxoglutarate 4-dioxygenase (proline 4-hydroxylase), alpha polypeptide III): (TS22, RNA in situ) PMID:14681479
- Pafah1b1: (TS22, RNA in situ) PMID:14681479
- Pafah1b2: (TS22, RNA in situ) PMID:14681479
- Pafah1b3 (platelet-activating factor acetylhydrolase, isoform 1b, subunit 3): (TS22, RNA in situ) PMID:14681479
- Paics: (TS22, RNA in situ) PMID:14681479
- Pak1: (TS22, RNA in situ) PMID:14681479
- Pak4: (TS22, RNA in situ) PMID:14681479
- Pank1: (TS22, RNA in situ) PMID:14681479
- Pank4: (TS22, RNA in situ) PMID:14681479
- Papola: (TS22, RNA in situ) PMID:14681479
- Pappa2: (TS22, RNA in situ) PMID:14681479
- Parva: (TS22, RNA in situ) PMID:14681479
- Parvb: (TS22, RNA in situ) PMID:14681479
- Pax6: (TS22, RNA in situ) PMID:10342446; (TS22, RNA in situ) PMID:14681479; 1 more
- Pax7: (TS22, RNA in situ) PMID:14681479
- Paxbp1: (TS22, RNA in situ) PMID:14681479
- Pbk: (TS22, RNA in situ) PMID:14681479
- Pcbp3: (TS23, RNA in situ) PMID:21267068; (TS22, RNA in situ) PMID:14681479
- Pcca: (TS22, RNA in situ) PMID:14681479
- Pcdh17: (TS22, RNA in situ) PMID:14681479
- Pcdh9: (TS22, RNA in situ) PMID:14681479
- Pcdha: (TS22, RNA in situ) PMID:14681479
- Pcdhg: (TS22, RNA in situ) PMID:14681479
- Pck2: (TS22, RNA in situ) PMID:14681479
- Pcp4: (TS22, RNA in situ) PMID:14681479
- Pcsk1 (proprotein convertase subtilisin/kexin type 1): (TS22, RNA in situ) PMID:14681479
- Pcsk1n: (TS22, RNA in situ) PMID:14681479
- Pcx: (TS22, RNA in situ) PMID:14681479
- Pcyt1b: (TS22, RNA in situ) PMID:14681479; (TS26, RT-PCR) PMID:12842190
- Pcyt2: (TS22, RNA in situ) PMID:14681479
- Pde10a: (TS22, RNA in situ) PMID:14681479
- Pde1a: (TS22, RNA in situ) PMID:14681479
- Pde1b (phosphodiesterase 1B, Ca2+-calmodulin dependent): (TS22, RNA in situ) PMID:14681479
- Pde1c: (TS22, RNA in situ) PMID:14681479
